# Global developmental delay-acquired macrocephaly-ataxia-febrile seizures syndrome

Organism: Homo sapiens
Source: Orphanet rare diseases and associated genes

Associated genes (1):
- PAK1 (p21 (RAC1) activated kinase 1): disease-causing germline mutation(s), PMID:37820543 PMID:36905087

Identifier: ORPHA:717884
Parent terms: is a Multiple congenital anomalies/dysmorphic syndrome-intellectual disability; is a Monogenic disease with epilepsy; is a Genetic multiple congenital anomalies/dysmorphic syndrome-intellectual disability
